# Abnormal Premaxilla Morphology MP:0002820

Organism: Mus musculus
Source: Enrichr library MGI Mammalian Phenotype Level 4 2024
Set type: genes associated with a phenotype
Resource: http://www.informatics.jax.org/

Genes (20):
- Satb2 (special AT-rich sequence binding protein 2)
- Zeb1 (zinc finger E-box binding homeobox 1)
- Nedd4 (neural precursor cell expressed, developmentally down-regulated 4)
- Fbln1 (fibulin 1)
- Vax1 (ventral anterior homeobox 1)
- Gas1 (growth arrest specific 1)
- Asap1 (ArfGAP with SH3 domain, ankyrin repeat and PH domain1)
- Arl6 (ADP-ribosylation factor-like 6)
- Ifitm5 (interferon induced transmembrane protein 5)
- Sp8 (trans-acting transcription factor 8)
- Dlx5 (distal-less homeobox 5)
- Tcof1 (treacle ribosome biogenesis factor 1)
- Fgf9 (fibroblast growth factor 9)
- Fgfr3 (fibroblast growth factor receptor 3)
- Wdr19 (WD repeat domain 19)
- Tfap2a (transcription factor AP-2, alpha)
- Dlx6 (distal-less homeobox 6)
- Nabp2 (nucleic acid binding protein 2)
- Cdon (cell adhesion associated, oncogene regulated)
- Tmem107 (transmembrane protein 107)
